# BAZ2A (bromodomain adjacent to zinc finger domain 2A)

Organism: Homo sapiens
Source: ChEA3, Enrichr query co-occurrence library
Content: the 300 genes that most often appear with the factor in gene lists submitted for enrichment analysis

Co-occurring genes (299):
NCOA3, ARID1A, SRCAP, SRRM2, KDM6B, HOOK2, EP300, PXDN, NCOR2, WNK1, AHNAK, MYH9, HHAT, TRAF3, KMT2A, POLR2A, CTDSP2, PLEC, CHD6, PRRC2C, TNRC6B, KMT2C, SPEN, POLR1G, KMT2B,
HUWE1, CREBBP, RERE, BPTF, CHD4, CHD2, PRRC2B, GSE1, RREB1, ZFP36L1, HOOK1, UBR4, FLNB, LRIG1, MEF2D, NFAT5, ANKRD11, FASN, LARP1, MACF1, NIPBL, PDPK1, AFF4, DDIT4, ATXN2L,
IGF1R, BCL9L, ZMIZ1, AURKB, MED13L, AKAP13, DYNC1H1, ZMYND8, ASH1L, CHD7, NCOR1, BTG2, BHLHE40, CHD3, TNRC18, ZFHX3, AGO2, BRD2, DDX17, POGZ, KLF6, NFIC, SETD5, JARID2, NUMA1,
TRIP12, ARID5B, LCOR, ATP2A2, KDM5B, ARID1B, EGR1, KDM2A, SPTBN1, HNRNPU, FOXO3, NSD1, BRD4, EPRS1, EP400, DST, TXNIP, SMARCA4, C1D, CIC, AFF1, PRRC2A, UTRN, TRRAP, TLE3,
CHD9, NFIA, PGAP3, TRIO, CDKN1A, JUN, RNASE12, UBR5, SON, HELZ, ZFP36L2, SMG1, MED13, PKN1, IRF2BP2, SIN3A, SP1, ADNP, DOT1L, ARID2, ZBTB7A, SLC38A2, CHD8, MYCBP2, STAT3,
DDR2, NCOA2, HNRNPUL1, KHSRP, KIF1B, ITM2C, JUNB, GATAD2B, TET3, KAT6A, FOSL2, ARHGEF12, DDX3X, GNPDA1, MELTF, ACTN4, MYO18A, NUFIP2, JUP, DICER1, MYC, BIRC6, SEC16A, BAZ1B, IRS2,
SMARCC2, KAT6B, PABPC1, NF1, MIDN, SPAG9, MCL1, SFPQ, DPYSL2, PHF12, SH3PXD2A, CLTC, PIGU, RPRD2, KMT2E, PKM, FOXP1, JMJD1C, NOTCH1, NOTCH2, DUSP12, RTN4, BCLAF1, LAMC1, ADAR,
LMNA, DNPEP, YWHAZ, HSP90AA1, LDLR, INSL6, TOP1, ACTB, DNMT3A, AHDC1, MDC1, WDFY3, FOXK1, ATF7IP, DDX5, KMT2D, MRTFA, HIPK2, CPEB4, UBTF, VEGFA, DIDO1, MKI67, PIK3R1, MDM2,
ATXN1, TET2, PUM1, PTBP1, TBL1XR1, FOS, FEM1C, BAZ2B, CUX1, CELSR1, SMAD3, RRBP1, GTF2I, MIDEAS, SMARCA2, CCDC88C, IGF2R, SETD1B, MBNL1, FLNA, BTG1, HNRNPA2B1, ZFP36, CHD1, ATP1A1,
MLXIP, ATXN2, NAV1, ATP2B4, RBBP6, SYNE2, UBAP2L, GIGYF1, EEF2, ECE1, GATAD2A, PHIP, HIVEP2, KPNB1, MAP4, NAV2, PRKCSH, LASP1, PUM2, YLPM1, RARA, SRRM1, TCF7L2, EFNA2, MYO9B,
ILF3, ATRX, HIVEP1, CTNND1, NCOA6, FRYL, SF3B1, CBL, HCFC1, MINK1, NFE2L1, PLXNB2, NUCKS1, GNAS, CTNNB1, MNT, PRPF8, TNS1, DHX9, DNMT1, SCAF11, THRAP3, UBC, SMARCC1, KDM3B,
RNF213, SLC38A1, NFIB, HNRNPH1, ERBIN, EIF6, COLEC11, HSPA8, ACIN1, LPP, HMGA1, BRWD1, MYH10, CDK12, MALAT1, CBX5, DDX6, CEP350, ZNF292, PML, PHF3, AHCTF1, MKNK2, NUP153
